# peptide hormone binding

Organism: Xenopus tropicalis
Source: Gene Ontology annotations
Aspect: molecular function
Evidence codes: IBA biological aspect of ancestor

Binding to a peptide with hormonal activity in animals.

Genes annotated directly: enables, IBA (16):
- npr2 (natriuretic peptide receptor 2)
- npr3 (natriuretic peptide receptor 3)
- pth2r (parathyroid hormone 2 receptor)
- LOC100487239 (glucagon receptor)
- sctr (secretin receptor)
- glp1r (glucagon like peptide 1 receptor)
- pth1r (parathyroid hormone 1 receptor)
- gipr (gastric inhibitory polypeptide receptor)
- mc3r (melanocortin 3 receptor)
- LOC100492409 (solute carrier family 40 member 1)
- glp2r (glucagon-like peptide 2 receptor)
- crhr1 (corticotropin releasing hormone receptor 1, gene 1)
- gcgr (glucagon receptor)
- vipr1 (vasoactive intestinal peptide receptor 1)
- adcyap1r1 (adenylate cyclase activating polypeptide 1 (pituitary) receptor type I)
- slc40a1 (solute carrier family 40 (iron-regulated transporter), member 1)

Further genes annotated to more specific terms (2):
- crhbp (corticotropin releasing hormone binding protein)
- crhr1.2 (corticotropin releasing hormone receptor 1, gene 2)

Identifier: GO:0017046
Synonyms: polypeptide hormone binding
Parent terms: is a hormone binding
Child terms with annotated genes: corticotropin-releasing hormone binding (2)
